GO term: RNA metabolic process
Species: Aspergillus nidulans FGSC A4
Database: Gene Ontology annotations
Description: The cellular chemical reactions and pathways involving RNA, ribonucleic acid, one of the two main type of nucleic acid, consisting of a long, unbranched macromolecule formed from ribonucleotides joined in 3',5'-phosphodiester linkage.
Identifier: GO:0016070
Synonyms: RNA metabolism
Parent terms: is a nucleic acid metabolic process
Child terms with annotated genes: mitochondrial RNA metabolic process (20); tRNA metabolic process (137); RNA catabolic process (96); RNA modification (92); mRNA metabolic process (213); rRNA metabolic process (202); snRNA metabolic process (21); sno(s)RNA metabolic process (18); RNA biosynthetic process (865); antisense RNA metabolic process (1); RNA decapping (13)
Aspect: biological process
Further genes annotated only to more specific terms: 958
Evidence codes: IEA electronic annotation

Genes annotated directly: involved in, IEA (8):
ANIA_00065, ANIA_02847, ANIA_03442, ANIA_05001, ANIA_05114, ANIA_05694, ANIA_06507, ANIA_10348
